Disease: autosomal recessive nonsyndromic hearing loss 16
Species: Homo sapiens
Database: GenCC gene-disease validity submissions
Identifier: MONDO:0011364

Genes (1):
- STRC (stereocilin): strong (autosomal recessive, Labcorp Genetics (formerly Invitae)) PMID:219520 PMID:250926; strong (autosomal recessive, PanelApp Australia) PMID:11687802 PMID:20301780
